Organism: Mus musculus (genes given as human orthologs)
Source: Harmonizome dataset Allen Brain Atlas Adult Mouse Brain Tissue Gene Expression Profiles
Set type: tissue
Association: gene-tissue associations by differential expression of gene across tissues
Measurement: gene expression by in situ hybridization

High expression (1268):
TBC1D32 CCDC93 CWC27 PDCD11 DERA SP1 DSN1 SHISA4 IQCE RNASE2 SHD RNASE10 SPATA6 TBX2 ANKRD49 REC114 DUSP19 ARFIP1 DCXR SLC61A1 SH3TC2 CHSY1 G3BP2 MUC13 OXCT1
CYB5D2 CD8B FBLN1 ARHGAP22 NHERF4 GCGR F13B LAIR1 KIF2C P2RX3 BFAR PCDHB5 TNFRSF17 SMC2 SLC16A10 LMO1 VWA1 PAFAH2 UNC119 DUSP29 RAP1GAP2 LUC7L PAN3 NATD1 CWC25
ZC3H8 KRT24 RPA3 SLC3A1 BCS1L BHLHA15 GUF1 TCAP PLEKHA3 SORCS3 RANBP17 ATXN10 RNASE4 RHEBL1 LOXL3 DHRS7C SPON2 FCRL5 NUDT1 UQCRC2 GARRE1 NEK2 CLCF1 CORO1A ZBTB11
BAIAP2L1 TLR8 ALDH1L2 MRPS18C HDC BTN1A1 RBMX2 EAF2 GFI1 TAGLN3 WBP4 FBXL4 GGT1 BPIFA2 EPPIN-WFDC6 XIRP2 IFRD2 ENOX2 ZNF672 MRM2 HSD3B2 ITGB6 CMTM7 GABRP PKP1
SKIC3 CARD11 MOB1A CASQ1 SFTPD DNAJC16 SNAPC5 CWC15 ITPRIPL1 FOSL2 GET3 L3MBTL1 CYP8B1 AAMP ETFDH CDK20 TMUB1 RBP4 IL17RD USE1 SYK INTS9 PABPC4 TGFBR1 KIF17
ERCC4 ART4 DEPP1 NFATC2 IZUMO3 BSPRY ING4 CDKL4 TMEM100 HLA-DQA1 SLC28A2 CLDN6 PIK3C2A AREG TOR1B BTF3L4 SNX20 ADRB2 CEP41 PDIA2 FABP5 ICAM4 RHOD JARID2 DNAAF11
CCS IL10RA JADE1 AHSG HDDC3 FAT1 SLAMF9 SOX17 TLX1 NADSYN1 TRIM47 SLC39A2 PHLDA2 C1orf174 TAP1 SYT15 KIN TMEM168 HOXC8 SLC24A1 CD247 TNFRSF18 LCMT1 ZNF205 WDR46
ARSK BPIFB6 RAB8A ABCC12 GSX2 RPAP2 SLC38A7 MEGF6 SPTY2D1 INSL5 DMRT2 GPR160 SLC15A1 SCP2 HOXB13 LRWD1 SMAD2 ZNF627 POLR2C RNF133 CALML5 ITM2A GSTA3 USP1 NEK5
CCL19 UBE2F LAMB2 PYGL CFAP68 RNF213 MSX2 MARCHF1 LAP3 ALPI AZGP1 TRIM68 NME3 UGT1A4 STC1 LRRC42 HGFAC YIPF4 RNF24 PABPC4L PTDSS2 RBM17 MCCC2 BCKDK TSPAN7
RNFT1 ZBTB24 DNAJB8 ABHD5 SNRPB2 RAF1 SFSWAP RBM44 CRIP1 MYL6B SKAP1 PAPSS1 EXOC6 C10orf90 MAGT1 LMBR1L DNAJC24 EIF5A CLIC6 CCDC122 TNK1 FZD6 CDCP1 COMMD2 FAM89B
ALDH1L1 IDO2 ELF2 RCBTB2 REEP6 PGAP6 RAX HAUS8 AMACR HINT3 MACROD1 B3GNT3 PCBD1 SFT2D2 DDX20 DDX39B AAR2 METTL6 NFYC SLC9A6 PELI2 NAT1 SPTLC1 MRPS23 TMEM120A
MARVELD2 ABCG2 AMHR2 NFIL3 ZMAT5 C19orf47 CD320 DCPH1 EMILIN1 CCL22 NFX1 SH3YL1 MORN5 DCLRE1B DIABLO HORMAD1 MYLK CBX4 GJD3 GCLC GAST IL17RB CDT1 TMEM219 KRT14
CNPY3 GRN PLA2G2C CBX5 EYA4 BFSP2 KCTD19 TTLL3 GBA1 MTHFD2 MRGPRX3 CTPS2 GBP6 SREK1 DCBLD1 CYP2E1 KRT34 HYCC2 HEPACAM2 FAABTP LSM1 C19orf81 RWDD2B CPLX4 TINAGL1
AK1 IGF2 CRABP2 MAGEA10 THBD PNPLA2 PLA2G2D LMAN2L RHPN1 SESN2 CLDN10 TMEM253 SLC6A6 CD74 PIGZ NICN1 SETD1A CDKAL1 AFF4 CD5L POLR2H COMMD5 TAPBPL CD300E ANO1
COMMD8 RASSF9 COX17 SSTR1 NUP42 IFNAR1 DPEP1 P2RY10 PCSK1N LENG1 EGFL7 D2HGDH NTMT1 IAPP ARF6 ZSWIM1 POLE2 ACE2 EMCN GBP4 FNDC3A ZMYND19 OR10S1 ASPN SLC15A2
CNOT10 SLC25A38 PRMT6 GTF2A2 RAB7B MCMDC2 GPN3 ACCS ATG7 AUNIP SDS TAP2 CPVL ARHGAP45 FGF9 OCRL TRPT1 GFRA3 RUBCNL PLA2G15 PHOSPHO2 CHRNA10 CD200R1 SCARA5 MSRB2
MEF2B CFDP1 TATDN1 ANXA13 YWHAB SPATA16 DET1 TGFB1I1 FANK1 RAB2B DMAC1 TSHR EXO5 ARG1 HLA-A SLC30A2 ZNF446 IL21 CRP ARRDC1 TGFB1 HUS1B PCDHGA6 MARCKSL1 RALGDS
RFK BTC SSC5D SHQ1 RAB5A EML6 MED9 TMEM53 MZT2A PLCZ1 GNAI2 PEX2 EEA1 CYP39A1 FLRT1 MMP1 AKAP3 SDSL OAS1 ALOX5AP NUCB2 UCKL1 ZCCHC9 ADH7 GRHPR
LTB4R NFU1 CD209 OR52L1 RASIP1 ARMH1 RNF40 CLN3 POU2AF2 CABYR MB YTHDF3 OR10A2 SLC25A32 PNKP TWSG1 POLE3 CCDC181 VAMP8 PRKAB1 ORC1 EIF3M LGALS2 JUND STK11IP
TASP1 MIEF2 AAAS CDCA3 CMTM8 CHDH CPN1 PPEF1 LIPK KDF1 EPB41L5 ANO9 DNASE1L3 UNG APOC4 TUFT1 RPS6KA4 TFB1M MPG RFX6 SLC51A AEBP2 DCAF10 SLC7A6 AQP7
MAGED1 PPM1D SLC47A1 KIF18A CSPG4 HNRNPL APPBP2 CD1D MED7 DES ZNF618 CDC73 RHOG SMIM8 LSM10 SLC7A5 KRCC1 EVC2 PCCA HYCC1 OR10V1 PLA1A RESP18 MAOA PHF23
TMEM242 ATF3 NPHP1 SCX VTN C3AR1 ANGEL2 ITIH5 NUBPL CBLIF UPP2 C2orf81 TNRC6A MTSS2 CCNK MEPCE STIM1 ISL2 TSC2 POF1B TMPRSS3 SLC6A18 CATSPERG LOC81691 KRABD3
CD5 SH2D3C TMEM125 HSD17B2 TPGS1 EIF4G2 ABHD4 SERPINA1 NCK1 NHP2 CD96 EPX CFTR ZC3H11D ADCY6 SYT17 MAP3K11 ATP6V1B1 MCM4 PAH ADAT2 RNF170 HMGCL RASSF6 CFAP107
MMP14 QPCT ICOS RBBP6 CD226 MAGEA11 RGS3 GPC6 MPV17L2 PIK3AP1 PCDHGA3 TMEM101 PTGES3 NHERF1 ABCB7 SASS6 MALT1 NANP FAM114A2 SLC16A5 RALGPS2 CCDC73 GINS4 COG2 NCAM1
STAB1 CCDC106 EDN3 PAX9 TCTA C1QL4 PLPP2 GPR62 CCN4 RAD51AP1 C1QTNF3 MACC1 ALKBH5 SLC26A6 RPS26 MVP PITX2 ANKRD11 TMCC3 TUBB2A DMTF1 ACOT9 MTF1 RETSAT SEC31A
TBX6 FGF3 DPF2 B3GALT4 MTARC1 ABT1 FOXM1 LIAS TASL RPL5 ESCO2 NBR1 GPX7 CMTR1 ADAMTSL5 BIK TES PPAT LRIG3 VKORC1 GPR143 SYCN UHRF1 CP TREML1
PPP4R3B MRPL24 ZHX1 ALOX12B DEPTOR KCTD11 TGIF2 ASCL1 EXOSC2 INO80 TBX19 METTL21A NGFR SIRT3 PLA2G4A KMT5C PRSS23 CYP1B1 ALDOC TRIM39 NCSTN PLBD1 MAPK6 RSU1 SLC25A24
P2RX1 CUL4A GNGT2 RFC1 MMP13 SLC4A1 LSM2 ERCC6L CNTD1 PLA2G10 HNF1A CEP192 CRTAP HOXB6 MTTP FAM76A TRRAP DDIT4L CFAP206 PHF14 SPIDR SMS SPEF1 ANKRD42 ENO4
TEX38 PDZK1IP1 SLC23A1 GTF2F2 FBXO9 AP2S1 ICAM2 PLEKHF1 SBNO2 H3C15 DRC4 WASHC3 DCDC2 TRMT2A RPUSD1 SERPING1 LRG1 ARHGAP21 PDZK1 DCAF17 PLSCR3 GPX6 C2 MMP9 POU2AF1
APOC2 EEF2KMT CCN2 POLR1G MEP1A SEC14L2 LCN8 SERP1 HECA NHLH2 GPC4 PPP4C LOC100129361 SERPINF2 GALK1 KDM8 CA5A CREB3L1 FRG1 MS4A6A TMEM38B IGF2BP3 BET1 ZNF14 CXCL13
OSR1 GMDS CYTH4 ENG ADAM17 ASGR1 MFAP4 FZR1 FBXO43 CLEC10A FKBP6 RFC3 NPHS2 HMGXB3 WDR6 FERMT3 TGM5 PFDN2 CCNB1 ZPR1 IL10 BPIFA1 P4HA2 CXCL10 DHX57
APOOL MAPKAP1 PRMT2IP CLPB TNFSF14 ZBTB44 THOC2 CCNB3 CSNK1E LYRM2 ACP2 SIGLEC10 RNF139 RAB39A C11orf24 CLDN12 CASP7 BSX HEATR6 RGMB HTR3B IL18BP ISL1 NGRN RPL18A
MATR3 KLHDC9 HACL1 ME2 FBP1 TMC6 MIB2 RBBP8 CDC42EP1 CISD2 ZNF250 SLC18A1 NKAIN1 TRMT11 MRPS18B SRSF10 KATNIP SLC7A11 FPGS PLIN4 PDGFRB BID CDC14A PACRGL PLSCR1
OR11A1 SET FCGR2A AKR1B10 SYNJ1 SLC30A10 NKG7 ATG10 KATNBL1 PXN LANCL1 CDH3 ACOX2 DUOXA1 RIPPLY3 THNSL2 LMX1B KRT25 FANCI MGARP PSMD4 TENT5A CRY1 SLC22A6 DRAM1
NPL PMS1 IL13RA2 A1BG SNU13 TGS1 NPDC1 NT5DC1 GFY MRPL12 SLC22A2 C3 FGG TMEM106A GTF3C5 KIAA0930 MATCAP2 PRSS58 NVL SUPT5H TAGLN2 SFTPA1 BIRC5 UBE2I RIOK1
CYP51A1 POLD3 COL1A2 GTSF1 CCRL2 POU3F2 ZBTB48 HPDL UFSP1 PRND CHD4 TARS1 ANKRD61 P3H4 LOC152586 RBM4 COX10 ZDHHC6 H2AC15 CPNE2 MOGAT2 TLR6 PAX3 ZNF518B PPIH
VN1R4 TIMD4 NMUR1 BEX4 SEMA4D POLD1 RIOK2 HRAS ATP12A SERPINA6 PRR12 CBR1 ZDHHC4 SPATS2 LOC101929469 LDLRAP1 DDO GLYR1 RASGRF1 SERPINB13 BOK STMN3 G3BP1 N4BP2L2 SLC26A8
TMEM234 CLDN18 WWC2 CDC42EP2 SLC6A20 C19orf25 OTX1 UGT3A1 PRPH OBP2B PAFAH1B2 MGP STAG1 TATDN2 PARD6G GTF2H1 BRIX1 CXCL12 LEFTY1 NR1H3 ELOVL3 CDX1 RFC4 HERC2 PROP1
MAGEB18 COL9A1 GPM6A VWA5A PIK3IP1 HHAT PSMD10 DDRGK1 SEMA4A MAGED2 ADAT1 NOD1 MMP11 MIOS TRMT10C NAPRT ANKMY2 ZNF263 OMA1 SULT1C2 BCL2L14 NXNL1 NAA35 TICRR ABCD4
CLEC4D RNF151 ADCY9 EFEMP1 AKAP10 LMO2 SIM2 CASP8 AIF1L NAA15 PIGY TNPO1 SPTLC3 OLFML3 TRIB1 ELOF1 PGLYRP1 TCF23 GPX8 PPP1R14D ADH1C COL6A2 GFI1B C16orf78 BTLA
ISYNA1 ALG8 TM9SF1 ADCYAP1 HEYL DR1 SCP2D1 ARL6 MEGF8 ZFYVE21 TMEM59L SSH2 DDX39A CACNA1D ZNF362 RPS23 APLF DDX5 PTPN23 TCF21 TTK TXNRD3 ADAD1 MTMR9 ZC2HC1C
RBL1 ITK PNMT F3 COPG1 PDE6A SVBP DBP TRIB3 ANAPC13 AXIN1 HCRT GAREM2 FNBP4 TIFA C3orf38 NMRK1 HVCN1 CDCA5 FADS2 EMP3 TTC3 CNOT9 OR1J1 TBXAS1
THEM5 ZNF778 RETREG1 JPT1 C1S BTBD16 PELI1 VCL ILKAP CIITA BFSP1 LOX NXPH3 ADISSP MGAT1 CD38 TSLIG3C GOLT1B SYTL1 ADAMTS1 ZSWIM3 ESPL1 SERPINA10 EZH1 GNMT
WIPI1 SPAG11B PLAT DENND10 TADA2A HCK TAS2R42 BEND5 GPR3 SENP1 CYP1A2 FCF1 VPS53 ZNF182 ZNF469 VANGL2 OOSP2 DCLRE1C HMG20B TSPAN10 SMYD4 SLC2A5 LRRC52 GPR85 LRRC8E
ECE1 LMCD1 CBX2 IQCJ CYREN HRH3 MSH4 MRPS21 GPT B4GALT3 FGF20 LATS1 TMEM179B ST3GAL1 TMEM116 CALML4 FGD6 VSTM4 CAVIN1 WIF1 NAB2 TLR7 EGLN2 MYG1 ATG4A
CERS6 FYB1 NANS POLD2 PLIN2 GLE1 MAPK9 LEPR BRWD3 COL6A6 NUSAP1 TMEM40 CDH23 N4BP1 HAUS4 ARL10 KDM6B KREMEN1 TBCCD1 FAM53A EBP PALLD SAXO1 EXOSC7 ABCA1
MYO1C PUF60 ZNF710 CNTF FAM135A PPP2R5D SLC5A2 EYA1 RAB5C FAM47A SLC35F5 SNCAIP UBE2T MLC1 CHAF1A STAT5B ZDHHC20 RPS13 ALDH18A1 EHD2 DEPDC1 IGF2BP2 NDUFB4 SQOR DHCR7
MATN4 GPR107 TSPAN12 MFAP5 MRC1 TMEM140 SCPEP1 GIN1 MRPL1 RBPMS PLPP5 MANSC4 DMRT3 FEZF1 TAF13 C19orf53 TMC3 PRSS16 RALBP1 IFITM3 CPE SOFU1 PLD2 S100A8 RTL1
RUSC1 CHPT1 POLR3E TAFA3 MMS19 TXN2 DUSP26 SCARB2 CHMP6 MEX3A HSPB8 FKBP11 PRKCZ CHD1 RNF180 WEE2 SQSTM1 GPR39 NFXL1 EPYC CAVIN2 HSF2 FBXO8 ABHD14B GRAMD1A
GYS1 ITGA10 CTSB PDGFD BRINP3 MMP21 CCDC171 DOP1A ADRA2A PMCH DDI2 NCF4 FTSJ1 TMEM179 SLC19A3 TM9SF2 MPO GPRASP3 SLC44A4 BBOX1 MAPT MYL6 BDNF AVPR2 FBXL7
BPGM NOBOX OR6B1 TBC1D23 SAMHD1 HBS1L ITGBL1 HMGCS2 LGI4 ISG20 RHBDD2 TRIM54 STKLD1 HORMAD2 OR6K2 MTFP1 ATAD5 SNRNP70

Low expression (346):
ZKSCAN1, KATNA1, CDC16, MOB3A, ANKRD34A, MAP2K2, FAM91A1, TEX22, SIN3A, TARM1, INTS11, ZCCHC17, HOXA7, TM4SF20, RWDD3, MS4A13, ZDHHC21, EGR4, OTOG, PRPSAP1, OGFOD2, ZC2HC1A, ANKEF1, B3GALT1, CCNJ,
GATAD1, IL17RE, NLRP10, ANKRD34C, RNF4, EXOC4, LAPTM4B, KLHL14, TADA1, TAB1, ZNF280B, CHST10, NDST2, ZSWIM7, PKD1L2, COL18A1, ZNF697, TBC1D9, CCDC27, SMTNL2, RAB10, DYDC2, KSR1, GCC1, KLF12,
NTAQ1, MYO5C, LMNB2, PIK3CB, C4orf36, RAD18, DUS4L, MICB, NT5M, ELAVL1, OR14J1, GRIK4, NCBP2, SLC9A4, MITF, TMEM215, EGR2, PITPNM3, RFXANK, CRISP1, COL5A3, TAF11, GREB1L, ISX, BIN3,
BRSK2, RSPO3, DARS1, DNAJA1, ADGRB1, RNF217, CD72, ETFB, MRPL10, RNFT2, IGF2R, RBFOX2, PPP1CA, BLTP3B, SEMA3G, EIF1B, TMEM61, CCT3, ZNF622, CKLF, TMEM220, IKBKG, HNRNPF, TUBGCP4, FOXN2,
MVB12B, HPGDS, SHE, PLAC8L1, MCTP1, DUSP4, RHOBTB2, PCLAF, DRC7, COG7, PSMB6, SLC5A1, LRRC59, TEDC2, LONP1, MTRF1L, SEL1L3, VIPR2, LY6G5C, GSC, ABTB2, ZFC3H1, COG3, OPCML, EDN1,
CDC42BPB, ZBTB16, PYGO1, EEF1AKMT2, RPS2, OR51I2, ADGRG4, NOXRED1, TSPAN5, NFAM1, ZNF180, PKDREJ, PLPBP, MAFB, SAE1, KRT82, RHOT1, CTTN, RAD50, GFOD1, DCPS, NPVF, LOC100129924, GIGYF1, MTHFS,
PIK3C3, ZNF652, DIDO1, PPP1R3D, PGRMC2, CLYBL, DESI2, FBXO42, PGS1, ZFP3, MGAT5B, MARS2, TP53INP2, KIF21B, TMEM127, MTPAP, SLITRK6, ATP6V0A1, RALGAPB, KRT6B, GMNC, SLITRK4, GBA2, UBE2C, ZUP1,
SRM, NUDT7, PADI3, ZDHHC3, SLCO6A1, IFT46, COMMD7, RASA2, MAMSTR, ABCC4, GAS2L3, GON4L, CSTF1, PSMC2, MFSD12, PPP2R2A, THUMPD2, DYNC2I1, CCNG2, TRIP11, PCNX2, BOD1L1, TLCD3A, SUPT16H, CREB1,
ADAMTS10, SNPH, PUS7L, LRRC71, HSD17B7, PRKDC, GLCCI1, DYNC1LI2, ZNF667, RAD23A, WTAP, RRN3, DCDC1, FCAMR, STK11, ZNF277, DNAAF6, WDR33, WDR12, TESK1, PSMA5, E2F8, PCGF3, HES1, PRKX,
L3MBTL3, COA4, WIZ, E2F2, TEX36, RABEP1, PIGK, CSPP1, SUPT4H1, TSLIG3B, WNK2, LEMD3, DSTYK, SACK1H, MIX23, CTNNA2, ZNF341, STK35, PNLIPRP1, CKAP2, TRIM23, ARHGAP32, DCAF8, KIAA0232, RTP1,
UBR1, DLG5, ACAP3, CACTIN, GRB14, MCHR1, SMCO2, CDC26, KHSRP, FMO4, C18orf32, HIF1AN, KCNK9, CHM, SLC35E3, HPS4, OR11L1, XAF1, EPG5, PDHX, STEAP2, POLR2G, FIBCD1, RRM2B, TRIM8,
PSMD12, LIN52, ZFP41, SUCLA2, SERAC1, OSTN, PAK1IP1, CBX6, SPPL2C, KIAA0319, CD34, HCCS, CYB5R2, CPT1A, RNF7, PABPC5, COXFA4L2, FNDC10, SPRY2, SNAP23, COL27A1, MTFR1L, ATG12, CORO2B, SSMEM1,
DECR2, DAGLA, TPRG1, ATP5MF-PTCD1, ALLC, SLU7, ADNP, ZNF827, ATPSCKMT, KRT35, ATP5MG, KRT12, SAFB, COX6A1, BAP1, HACD1, RB1, RBM7, USP36, AGTPBP1, TBK1, CCDC159, MGAT5, RACK1, COL4A6,
KCTD14, SLCO2A1, CCT5, TMCC2, XRRA1, ACBD5, MRPL40, IDE, DNAH11, BNIP5, RAD52, JADE2, WSCD2, GALNT14, ZNF729, TNNT1, ZNF438, MORC4, F11, IFT54, DENND6A

Gene set: paraterete nucleus
